mRNA 3'-end processing
Rattus norvegicus, Gene Ontology annotations

Any process involved in forming the mature 3' end of an mRNA molecule.

Identifier: GO:0031124
Synonyms: mRNA 3' end processing
Parent terms: is a mRNA processing; is a RNA 3'-end processing
Child terms with annotated genes: mRNA 3'-end processing by stem-loop binding and cleavage (8); mitochondrial mRNA 3'-end processing (2); mRNA alternative polyadenylation (5); co-transcriptional mRNA 3'-end processing, cleavage and polyadenylation pathway (8)
Aspect: biological process
Evidence codes: IBA biological aspect of ancestor; IEA electronic annotation; ISO sequence orthology; ISS sequence or structural similarity

Genes annotated directly (10):
- Zc3h3 (zinc finger CCCH type containing 3): acts upstream of or within, ISO
- Cpsf4l2 (cleavage and polyadenylation specific factor 4 like 2): involved in, IBA; IEA
- Rprd1a (regulation of nuclear pre-mRNA domain containing 1A): involved in, IBA
- Cpsf4 (cleavage and polyadenylation specific factor 4): involved in, IBA; ISO
- Nudt21 (nudix hydrolase 21): involved in, IEA; ISS; ISO
- Leo1 (LEO1 component of Paf1/RNA polymerase II complex): involved in, ISS; ISO
- Paf1 (PAF1 component of Paf1/RNA polymerase II complex): involved in, ISS; IEA; ISO
- Cdc73 (cell division cycle 73): involved in, ISS; ISO
- Tent2 (terminal nucleotidyltransferase 2): involved in, ISS; IBA; ISO
- Mtpap (mitochondrial poly(A) polymerase): involved in, IBA

Genes annotated directly: involved in, ISO (8):
Cpsf2 Cpsf3 Cpsf6 Cpsf7 Fip1l1 Papola Sympk Tent4b

Genes annotated directly: involved in, IEA (7):
- Cstf2t (cleavage stimulation factor subunit 2, tau variant)
- Clp1 (cleavage factor polyribonucleotide kinase subunit 1)
- Pcf11 (PCF11 cleavage and polyadenylation factor subunit)
- Cstf1 (cleavage stimulation factor subunit 1)
- Cstf3 (cleavage stimulation factor subunit 3)
- Cpsf4l (cleavage and polyadenylation specific factor 4-like)
- Rprd1b (regulation of nuclear pre-mRNA domain containing 1B)

Genes annotated directly: involved in, IEA; ISO (6):
Cpsf1, Cstf2, Mblac1, Tut1, Wdr33, Zcchc8

Further genes annotated to more specific terms (10):
Angel1, Angel2, Lsm10, Lsm11, Rbfox2, Slbp, Slbpl, Ssu72, Ythdc1, Zfp473
